outer CP in orbital frontal cortex
Homo sapiens, Harmonizome dataset Allen Brain Atlas Prenatal Human Brain Tissue Gene Expression Profiles

Set type: tissue
Association: gene-tissue associations by differential expression of gene across tissues
Measurement: gene expression by microarray

High expression (857):
ARHGAP6, RGS21, PRM2, LRRC30, GRAP2, RAB39A, SH2D4B, AKNAD1, LINC00307, LOC643923, NPY1R, NFATC2IP, TNNT2, SGCG, MTERF1, RPLP0, CLDN20, TAPT1, GNAI1, MROH2A, ELL2, KLK6, USP32P1, CNTN3, NHSL1,
SLC24A5, MBD5, MIPEP, BCORL1, LOC100287015, SLC25A3, ZNF682, SLK, MRM1, RARS1, CHSY3, KCNQ5, NEUROG2, OR10J5, RPL13AP20, TIGD3, NSUN6, ASB4, PFDN2, TG, HPS6, C8A, ARMC5, ZNF565, OR6T1,
DPY19L3, PART1, ECD, CITED2, ZNF684, CTNNBL1, TNR, PUM3, DENND4A, ALKBH7, SOX15, ANKRD34B, OR2Z1, PPA2, FGF12, C1QL3, CDKN2A-AS1, ZNF786, C4BPB, FZD9, L3MBTL4, PIWIL3, ZNF781, LINC00301, CCT2,
GAPDH, LCE2C, OGFOD1, ADAT2, ZKSCAN8, LINC01102, HSFY1, SLC7A5P2, VSTM2L, CLIC3, LMOD2, PSMA6, YAE1, TSEN15, CXorf65, ETV6, SEMA7A, ADGRL3, SH3BP5L, ANKMY2, GPR85, FZD4, KDM7A-DT, CD2, POLR3D,
AVPR1A, TCTN2, TACR1, LPAL2, TTLL10, LBP, TUBAL3, LOC100130071, BZW2, BTBD10, MAMLD1, UTP6, VAX2, MICU1, IKZF5, ARSK, OR4C45, ZNF706, NPY5R, LCE1F, EVI5L, KRTAP12-4, TNFRSF10A, MB21D2, DFFB,
KCNV1, NPY2R, INTS12, SRPRB, WDR70, SPRED2, GALNT8, PCDHGB3, COMMD3, CSRP2, GAREM1, FBXO4, ATXN7L1, ABCB9, BCL2L1, HYCC1, WDR48, METTL16, GALNS, ZNF778, TCN1, PRSS23, SMIM1, PDILT, SNTN,
OR8U3, NECTIN4, CXXC4, SLF1, SPATA31G1, GOSR2, OR2AK2, SLN, TOX3, MPPED1, PCDH10, GDAP2, ZNF418, SCO2, PTX3, OR5A2, MOGAT3, IRS2, PDX1, ARPC4, MAFK, SMS, ST7-AS1, RHOU, LINC00619,
HSD17B3, CSTF2T, LIN28A, TEX35, ATG3, SERPINE3, GNAO1-AS1, SOX18, DDX50, FRA10AC1, COPG2, OVCH1, IPMK, ARMS2, CPNE8, SFTPB, DOP1B, UCHL1, NEDD9, WDR45, EBPL, GPR21, RPSA, CLDN1, ZNF883,
GGT8P, OR2S2, HDAC9, GPR25, LOC100049716, ICAM4, IL7, EIF4E, UQCC6, USP32P2, ACSBG2, LOC400590, TMEM135, GPD1L, EIF5A, HCCS, MAP3K5, ADCY8, BID, GDF3, TATDN2, KCNJ6, TRPV4, CATSPER4, SUPV3L1,
TBCCD1, TRMT10C, FAM201A, MLX, PTPRO, VLDLR, UGT2B17, DCHS2, TIGD2, MEAK7, TBCEL, OR52N2, TEPSIN, CBLN2, CMC2, TRAF5, OR13H1, KRTAP5-7, LINC00315, SEMG1, EXTL3, YRDC, FEM1B, NECAB3, KCTD10,
SENP5, ACAT2, STXBP5, AKAP7, LRRC8B, LOC388248, GALNT2, ABHD13, FERD3L, NUP88, HOXB6, WNT9B, OR5M3, TSSK3, RASA3, PSG9, BRF1, LINC02908, LRRC40, ZNF621, SLC39A2, GMNC, SNRK, KCNC2, AFAP1,
PIM2, SMNDC1, ZMPSTE24, OR2C1, JRKL, TNNT3, CCDC28B, DCUN1D3, NDST3, LY6D, FRS3, THEMIS2, POU3F1, PLK2, IL17F, DHX29, TOX, GTF2B, LOC389705, LOC100288908, ZNRF2, ZMAT2, SUPT20HL1, SC5D, LYSMD1,
RNF5, RCAN1, HINT3, TTC33, IL38, WWP2, ZFYVE1, HUS1B, KLHL4, BIVM, LOC729603, ZC2HC1A, GH2, SLC25A46, SIRPD, LOC389831, FAM47A, SLC5A8, KLF7, CHMP5, ST7L, DDX4, OSBP, ZNF789, PDE4D,
NAA30, LINC00239, GREM2, SWT1, CSRP1, RPL9, C17orf58, LILRA6, CIBAR1, ACAT1, TAS2R8, SLITRK5, UST, GATB, ARL8A, NSMCE3, USP29, ZNF546, MOCS3, LOC100289290, EIF1B, FSTL5, RAB33A, PPP1R14C, FAM204A,
GOLGA5, FAM217A, DEFB107B, OR8I2, SMIM8, GJA5, CNBD2, SENP3, GABRA4, BSPH1, LINC00421, CSNK1A1, DUSP12, ADGRD2, USP20, LINC02912, OXSM, FTCDNL1, ZBTB41, CAV1, OR10H5, RXFP1, KLRK1, RPS16, SDHAF1,
ZNF354B, TRIM27, ZBED4, NXT1, OR14A16, SLC35F2, NRIP1, TMSB15A, PKNOX1, POLR2F, GPR32, STAU2, LOC442517, DNAL4, PLPPR1, LMBR1L, MCTP1, RBM45, ICOS, RPLP2, AP1S1, DNAJC28, SLC35G1, AGO4, UBQLN1,
BRF2, TOP2B, MIOX, TCF21, HR, RETNLB, RNF25, NETO1, ZNF3, SMG1P5, SLC9A2, FLJ32742, CYP2R1, IL36RN, ARPC5, FNDC11, TSHB, ALOX15B, OR5AC2, TMEM200C, BCL7B, MRPL30, MPV17L, OTUB1, C5orf47,
TRNAU1AP, CNIH3, GTF2H1, ZNF239, PHF5A, LOC728024, MEGF11, CLCN6, DEFB119, ZNF250, BCL6, TMEM183A, COPS3, NANOGP1, NAMPT, TRAF1, STK32B, RNF38, LINC00526, FBXW10B, DOLPP1, HECTD1, PTRH2, HPF1, TUBB2B,
MAPK8, TNF, MAGEA9, EIF2S1, KRT39, KRTAP3-2, GDNF, ABCE1, KRTAP4-11, GJB3, NOBOX, YPEL4, CBX3P2, PYHIN1, PYM1, EXOC1, ZBTB12, CTAG2, MAGEA5P, MSGN1, PSMC2, UBA3, TIMM17B, ZNF444, POMP,
UIMC1, FAM187B, MED19, LLGL2, RHOQP3, RHOB, COP1, KBTBD13, CACNG7, C1QTNF9B, CALML6, SETMAR, LMX1B, C4BPA, SLFN12L, HLA-DQA2, RPS4X, APH1A, SYS1, ASMTL-AS1, GLRX3, FOXN3-AS2, SMAD2, LRRTM2, LOC728739,
FLJ45248, NXPE1, SMPD5, PRR15, SESTD1, GPR12, LIPI, ZNF630, COLGALT2, ZMYND15, ZNF747, LINC00115, FERRY3, LINC00543, ADAM30, LMO4, SEMA6C, F2, NTMT2, OR11H1, CDK15, PRKAA2, VPS72, ARFGAP1, KLHL18,
GATA2, APOBEC4, MRPS28, DNAJB9, MYT1L, ZNF19, SCNN1B, EBI3, SNAI2, ALKBH8, HIVEP2, RTCA, COLEC10, SPI1, ALB, SPINDOC, PGK1, PTCHD4, TRAPPC2B, MUC17, NSG2, ZNF79, OR6K3, LEP, EXT1,
DOCK2, OGG1, LY6G6F, EMID1, AVP, ZFP69, LINC01003, AKR1C6P, ERLEC1, RPRM, TM6SF1, ZNF619, TAGLN3, ANKRD34A, OR4A47, RNF150, SCD, GLIS3, ANGPTL7, TRIAP1, IGFBP2, KRTAP22-1, PCID2, DHX37, ST7-OT3,
C1QTNF9, TAAR8, SPATA31E1, RBM24, MRPL49, NAP1L4, COTL1, ZNF30, RPS27, IYD, NFX1, ZSCAN31, STAG3L4, ZNF738, ESYT2, SFXN4, CYP4F2, TSG101, DCUN1D5, ZNF74, ORC4, ZDHHC8, OR5A1, PPIL1, BICRA,
ZSCAN26, GPAM, ADAMTS9, LRFN1, NSUN3, ENOX1, QNG1, FASN, PARP2, MON1A, PSMB3, ZNF639, LBX2, ZC3H12D, UQCRC2, OR3A1, TMUB2, GJB1, IZUMO2, CLDN19, FLG2, POLR2J2, KRABD4, LDHB, CTTNBP2NL,
TMEM234, EGR3, GYS2, EPM2A, ALOXE3, CYP27B1, PSMD13, PRPS2, ZC3H10, TMEM86A, TEX55, SIRPG, VPS37D, CAPN11, MCU, SDK1, SERPINB13, GLB1L2, ARSH, RPL10, MAD2L1BP, RUSC1-AS1, C6orf120, NRAP, SLC35A1,
CREB3, ART3, ASTL, ATP5PB, GRIN2C, LRRC3C, YBX3, ZNF836, LDB2, KTI12, CLEC12A, CCDC69, ERICH1, KIAA0825, MYCNOS, CLRN2, VIPAS39, FAM193B, C1orf74, GRK7, TRIM36, ULBP2, GLRX, UGT2B15, C1QBP,
LINC00574, NFIL3, SYT4, PARD6G-AS1, DCST1, FAM106A, ARHGAP28, FATE1, PLSCR3, OSBPL8, NCOA4, ARHGAP15, ABCG8, UCK1, TBKBP1, ZNF584, DNAAF2, SPRED3, FGF5, ISLR, DND1P1, OR5M8, HEBP2, SIAH1, RBBP7,
OR13F1, ZNF529, LOC554174, ZNF552, RIOX1, AHCTF1, METRNL, KRTAP4-5, TRMT6, HS6ST3, CD24, INTS15, CLCNKA, TINAGL1, ZNF731P, ZSCAN29, IL15, ZUP1, TIMM29, TSHZ3, P2RY4, MFSD6L, DKFZP434A062, VPS37A, SH3GL1,
MIOS, TATDN3, ZBED2, RANBP17, LOC100130357, PRRC1, HTR3D, TMEM62, KBTBD2, ZNF711, GABRR3, IREB2, ZFP37, CCDC192, NDUFB11, TRMT1L, DPYSL2, TOMM20, CBY2, ITGA9, NEBL, RAET1K, ASB10, MAPK11, SPINK4,
DDX28, TTC27, FRMD4B, MRPS23, EDEM3, TAS2R40, EOLA1, APOL5, MDP1, PDCD2, ZPBP2, NELFA, TMEM105, KCNA2, ZNF611, IFIT5, PDCL3P4, LARS1, PLAC8L1, CCDC42, PAK1IP1, KSR1, PPP1R8, TXK, LY6K,
PWP1, SH2D6, SPEM2, ARFGEF1, C3orf49, RPL34-DT, TMEM9B, FGF9, OPN4, EIF4ENIF1, LNX2, IER5L, CDK19, BORCS6, DUSP4, TBP, ZNF134, PTPRCAP, ESRP2, DNAJC5, CCBE1, LINC01556, MAB21L4, APTX, MAP2K7,
NECTIN3, TBX22, ADAM2, LRRC45, CNBD1, MED31, AP4B1, PID1, FDFT1, LOC340085, RABGAP1L, ZNF596, LOC440434, MRPL38, ARL15, SLC1A1, SHTN1, LIPJ, TRIM77, STMN2, NAE1, POPDC3, SPDYC, NPC1L1, AMZ2P1,
GABRP, SPRY3, AKR1C1, LIN54, MYOD1, PRRT4, ZNF2, NAA40, WDR3, LOC100287852, MIR137HG, TSSK6, EIF5AL1, TPSAB1, RGPD1, EEF1B2, RIC1, BNC1, TGM6, CLDN8, NCOA1, LMAN1L, CPN2, PAQR3, FKBP6,
RPL27, TDRD6, ZNF213, PLRG1, HSD17B7, CALM1, REPS1

Low expression (601):
NEFH, PARVA, TNFAIP8, UBAP1L, ATP2B4, DLC1, EPAS1, LPCAT2, FCGR1A, LAPTM5, PLEKHA7, PLXDC2, PYCARD, DOCK1, DACH2, LCP1, C3, CNN2, LAT2, ACSS1, TST, TMEM35B, VSIG4, SPARC, DHRS9,
CD300A, ZIM2, PAICS, GASK1B, STARD13, CD53, IMPA2, CX3CR1, PARVB, KANK1, ADGRF5, TMT1A, CSF1R, SUSD1, SLC7A7, TSC22D4, PLIN3, FKBP14, COL11A1, FAT1, SNTA1, TRMT2B, ECM1, ADAP2, DGKB,
CSPG4, ARHGAP45, MNDA, MYO1E, WDFY4, MCM3, PBXIP1, LAMB2, SP110, ARHGAP26, SLC8B1, C1R, ACSF2, HEXIM1, CMTM7, PCDH9, SMAD3, MICB, CLMN, SCIN, LPXN, PPP1R3E, ALOX5AP, ANXA3, SUCNR1,
FCGR1BP, HHEX, MT1M, GINM1, EDNRA, ISG15, PLAT, RXRA, PTN, APOE, HLA-DRA, FILIP1, TK1, TP53I13, SLC15A3, ADD3, ELF4, PZP, IL13RA1, TREM2, GDE1, ARHGAP25, NPC2, CEBPD, PLCE1,
ZCCHC24, ACVRL1, PLSCR1, CAVIN3, STEAP1B, LANCL2, AIF1, MEIG1, GCA, GOLIM4, IL4R, TXNDC5, GIMAP5, MYLK, PPIC, WSCD2, SYNPO2, GNG7, CLCN2, ADAMTSL2, KIF1B, C1QTNF6, ECHDC2, HPGDS, CRACDL,
ANAPC16, GAL3ST1, PON2, SPP1, KRT18P65, SMIM10, SNX22, SVIP, H19, AUH, C1QA, CUX1, ADGRG1, IGSF6, MORN1, ZEB1, VAMP8, IGSF9B, TMEM254, APOC1, FGFR2, PBX3, HSPA2, BUB1, RASSF5,
BCAN, SLCO2B1, TMC6, TACC1, FGFR3, C1QL1, MT1L, ARC, SLITRK6, SLC18B1, MORN5, MITF, CCN1, SERTAD3, CD99, TMEM243, BHLHE41, MOCS1, LAYN, MYO1F, CASP7, GXYLT2, EIF1, BAG3, ORAI1,
ADGRL4, PEX11G, CKMT2, GIMAP6, SNX33, TRPC6, EPB41L2, FBXL7, TIMM50, ZNF438, ITGA6, CARD6, NPTX2, ZFP36L2, MAGT1, AGFG2, TAGLN, KIF15, JUNB, TSPAN15, RSPH3, SSPN, NINJ1, TTYH1, AEBP1,
C2CD4B, C1QB, LOC100129034, RAPGEF6, WBP4, SLC12A7, LDHD, TBX2, HLA-J, S100B, NLRC3, CLU, ANKRD20A3P, RHOC, SFXN5, VAV1, PTCH1, TPP1, GAB4, PDK4, TIMP2, CAVIN1, RASGRP1, ANGPTL4, GPR34,
C14orf132, COL16A1, KRT18P55, LYL1, KCNK1, HAPLN1, COX20, COL8A2, P2RX7, DLG1, CALU, PAG1, RGS10, PROCR, ANKRD20A8P, LST1, PDE11A, ALDH1B1, LMO2, S1PR1, RAMP1, ICAM3, TOR4A, HSD17B14, PSAT1,
NUSAP1, FAM120A, MRAP2, KLRC4, TBL1X, TRPV2, ARHGEF6, MYOF, EHD2, S100A11, CST3, IMMP1L, ARHGAP31, FBLN5, NXPH3, RND2, USP18, GMFG, TLE1, GFAP, TLR7, TIMP1, SUSD3, GSTO2, RNF128,
SCPEP1, PTTG2, ITGB5, GIMAP4, CCR1, PLCG2, RHBDF2, EAF2, KLF15, IL17RA, SRGN, PTPRM, ALOX5, TMEM91, FUBP3, TRAM2, PTTG1, PPP4R4, OVOS1P, SOX9, CSRNP1, LIMK2, FNDC3B, NTNG1, GNG12,
IL6R, MT1H, PPP1R1C, PTGDR2, ERVMER34-1, PRR16, NAPEPLD, FPR1, PRR18, ADRB2, PDGFB, A2M, SLC2A4RG, EMP2, ACOX2, C5, VOPP1, TBC1D8B, PLPP3, SLC44A2, SAMD4A, CADPS2, JCAD, DHRS3, SKAP2,
PECAM1, OMG, S100A16, CYBB, CASP4, LAMC3, PYGL, PARP9, HLA-DMB, ATP11A, RHOQ, KRT18, WLS, ANKRD20A13P, SLITRK2, RSPH4A, GLTP, HLA-E, RADX, ARHGEF40, PLD5, ZNF618, ADORA2B, DIPK2B, TEP1,
NMI, IGFBP7, BTG2, COL4A2, CPEB1, CD44, RBAKDN, PLOD2, ARHGAP18, CCDC8, PMP2, PLEK, RAB3IP, TRIM56, CCNJL, FAM222A, TCF7L2, ANKMY1, HRK, BIRC5, KRR1, ANKRD9, KCNIP3, CA13, HSPA12B,
SYTL2, SLC25A18, NBPF10, TRIP6, PRX, ITGA1, TCN2, RGS3, DENND2B, SALL1, ZKSCAN8P1, PRMT2IP, PLP1, MYOZ2, MYO10, ERG, VSTM4, TIE1, IFI27L2, IGFBP4, ACTA2, RHBDF1, GALM, ENOSF1, TYROBP,
IL3RA, ACADVL, ACSL5, GLYATL3, MCAM, IPO9, RNASE6, HES1, PTAFR, GSTK1, TEK, BBOX1, TRAF3IP2, ENTPD1, ATAD2, APBB1IP, IQGAP2, SNTG1, RBPMS2, ITPR2, TNK1, TYMS, CEP112, TMBIM1, RILPL2,
CTBS, RWDD1, USP54, CLMB, CFAP418, ZFP36, RNASET2, GRM8, QPRT, PTTG3P, SEMA5B, KIF4A, SERPINF1, GLG1, P2RX4, COLEC11, ANGPT1, NMNAT1, MTM1, EFEMP1, PHGDH, TMEM18, AGTRAP, GALNT13, FAM167A,
UBD, RHBDL2, CYTOR, HSPA1A, RRAS, JAK1, LPCAT1, CLEC3B, B2M, CD74, SAMD4B, SDC2, GGT5, MGST2, LRRC8A, SOCS1, COL9A1, CFAP210, OPLAH, FCGR3A, FYB1, SYK, SLC12A4, NFE2L2, KCTD9P6,
CENPM, SOX17, DENND3, HNRNPA3, RCN1, TLL2, EHD4, FST, FAM124B, ACBD5, CXCL14, ORAI3, ZFP36L1, GIMAP1, ANKHD1-EIF4EBP3, TMTC4, MARVELD2, H2AJ, ST18, KIF1C, SEMA6A, SFRP4, APOC2, CCDC102A, CCNB2,
BBS1, CPAMD8, NOM1, CH25H, SORCS3, NPAS3, ABCC9, LY86, DACH1, TMEM182, ADGRV1, NEB, LY96, RAPGEF4, CRYBB1, OAZ3, WWTR1, APCDD1, MYCT1, IL10RA, GIMAP2, PHLDB2, ACAP2, ECSCR, PTGR1,
STAT6, LGALS13, HLA-DPB1, MGST1, KL, EOGT, TNFRSF1A, KLHL5, TBC1D5, FZD5, LRRC39, PXN, BDH2, MALL, RDM1, MSTN, P2RY12, SLC38A5, MIA, GYG1, WHAMMP3, GPR146, AVEN, PWWP3B, FBXO17,
CMTM5, COL20A1, NKAIN3, ARHGAP10, SLC2A1, CNN1, LYN, RASAL3, NKAIN4, VWA5A, SEZ6L, HSD17B4, IRF9, SEMA5A, METRN, TTLL4, THBS4, NUPR1, FNDC5, RTKN, FOLR2, ZIC2, HEPH, SPINK2, HLA-C,
IFITM2, SEMA4D, SCRG1, GPR108, IFIT1, SOX13, CMBL, NAA38, ATG2A, PDGFRL, RECQL4, TIPE2, EPCIP, LRRC34, NCAM1, INHBB, LPAR1, ZNF366, ABHD15, UHRF1, CHST6, ZNF541, KAT2B, MEST, PARD3,
VCX2
